# resistance to chemicals: decreased (tunicamycin)

Organism: Nakaseomyces glabratus CBS 138
Source: Candida Genome Database phenotype annotations

Genes whose perturbation gives this phenotype (9):
- MID1 (Mid1p): null, haploid, classical genetics PMID:21252230
- CCH1 (calcium channel protein CCH1): null, haploid, classical genetics PMID:21252230
- CRZ1 (DNA-binding transcription factor CRZ1): null, haploid, classical genetics PMID:23382685; null, haploid, classical genetics PMID:22690377
- ECM7 (Ecm7p): null, haploid, classical genetics PMID:21252230
- IRE1 (bifunctional endoribonuclease/protein kinase IRE1): null, haploid, classical genetics PMID:23382685
- CNB1 (calcineurin regulatory subunit B): null, haploid, classical genetics, unable to adapt to ER-stressing agents PMID:38171022; null, haploid, classical genetics PMID:23382685; null, haploid, classical genetics PMID:22690377
- SLT2 (mitogen-activated serine/threonine-protein kinase SLT2): null, haploid, classical genetics PMID:23382685
- CNA1: null, haploid, classical genetics PMID:22690377
- RCN1 (Rcn1p): null, haploid, classical genetics PMID:22690377; null, haploid, classical genetics PMID:22093746

Parent terms: is a resistance to chemicals: decreased
